Organism: Homo sapiens
Source: Enrichr library Rummagene signatures
Set type: gene sets mined from supplementary tables of open-access papers
Resource: https://rummagene.com/

Labelled down (28):
- CDSN (corneodesmosin)
- DEFB4A (defensin beta 4A)
- DEFB4B (defensin beta 4B)
- GPR15LG (G protein-coupled receptor 15 ligand)
- IVL (involucrin)
- KRT14 (keratin 14)
- KRT16 (keratin 16)
- KRT17 (keratin 17)
- KRT2 (keratin 2)
- KRT5 (keratin 5)
- KRT6A (keratin 6A)
- KRT6B (keratin 6B)
- KRT6C (keratin 6C)
- LCE1B (late cornified envelope 1B)
- LCE1C (late cornified envelope 1C)
- LCE1E (late cornified envelope 1E)
- LCE1F (late cornified envelope 1F)
- LCE3A (late cornified envelope 3A)
- LCE3B (late cornified envelope 3B)
- LCE3C (late cornified envelope 3C)
- LCE3D (late cornified envelope 3D)
- LCE3E (late cornified envelope 3E)
- LGALS7 (galectin 7)
- LGALS7B (galectin 7B)
- SFN (stratifin)
- SPRR1B (small proline rich protein 1B)
- SPRR4 (small proline rich protein 4)
- WFDC12 (WAP four-disulfide core domain 12)

Set: PMC8560968-Table 1.docx-0-Down-regulated Genes
Study: PMC8560968
